# pheromone receptor activity

Organism: Xenopus tropicalis
Source: Gene Ontology annotations
Aspect: molecular function
Evidence codes: IEA electronic annotation

Combining with a pheromone to initiate a change in cell activity. A pheromone is a substance used in olfactory communication between organisms of the same species eliciting a change in sexual or social behavior.

Genes annotated directly: enables, IEA (9):
LOC100486283 or31a1 or31a1b or31a1c or31a1d or31a2 or31a3 or31a4 vn1r1

Identifier: GO:0016503
Parent terms: is a G protein-coupled receptor activity
